Fraser syndrome 2
Rattus norvegicus, Alliance of Genome Resources disease annotations

A Fraser syndrome that has material basis in homozygous or compound heterozygous mutation in the FREM2 gene on chromosome 13q13.3.

Identifier: DOID:0111407
Synonyms: FRASRS2
Parent terms: is a Fraser syndrome
Evidence codes: IAGP association of genotype and phenotype; IEA electronic annotation

Associated genes (1):
- Frem2 (FRAS1 related extracellular matrix 2): implicated, IAGP PMID:21756877; IAGP PMID:23336369; IAGP (Frem2<fpl>) PMID:21756877; 1 more | implicated via orthology, IEA based on FREM2 (Hsa)
